Organism: Homo sapiens
Source: Enrichr library Rummagene signatures
Set type: gene sets mined from supplementary tables of open-access papers
Resource: https://rummagene.com/

Labelled up (51):
DDIT4, POLR3A, COX7C, GOT1, GLUL, RYR1, ELOC, CKM, EPHX1, PGAM2, ACADL, POLR1D, NTN1, PSMB4, CAT, HSP90B1, NME2P1, GPI, CETN2, TNXA, CA14, ATP5PO, ACADM, MEF2C, ARPC1B,
TNXB, CAV2, ECH1, ACADS, POLG, VPS28, PSMC1, RAD23B, GSTO1, HSP90AB3P, CTSB, HSP90B2P, RPSA2, NME1-NME2, MYH7, TYROBP, ADIPOR2, MYL11, FABP3, PPP2CA, IDE, HSP90AB1, COX17, ACSL4, RPSA,
NME2

Set: PMC3102668-pone.0019774.s021.xls-LR10 Vs LR9-up Regulation-Human Gene
Study: PMC3102668
